Organism: Escherichia coli K-12
Source: Gene Ontology annotations
Aspect: biological process
Evidence codes: IDA direct assay

Genes annotated directly (1):
- glpQ (glycerophosphoryl diester phosphodiesterase GlpQ): involved in, IDA PMID:6304089

Further genes annotated to more specific terms (1):
cdh

GO term: glycerophospholipid catabolic process
The chemical reactions and pathways resulting in the breakdown of glycerophospholipids, any derivative of glycerophosphate that contains at least one O-acyl, O-alkyl, or O-alkenyl group attached to the glycerol residue.
Identifier: GO:0046475
Synonyms: glycerophospholipid breakdown; glycerophospholipid catabolism; glycerophospholipid degradation; phosphoglyceride catabolic process; phosphoglyceride catabolism
Parent terms: is a glycerophospholipid metabolic process; is a phospholipid catabolic process; is a glycerolipid catabolic process
Child terms with annotated genes: CDP-diacylglycerol catabolic process (1)
